# Anti-Neutrophil Cytoplasmic Antibody-Associated Vasculitis

Organism: Rattus norvegicus
Source: Rat Genome Database disease ontology annotations
Evidence codes: ISO sequence orthology

Group of systemic vasculitis with a strong association with ANCA. The disorders are characterized by necrotizing inflammation of small and medium size vessels, with little or no immune-complex deposits in vessel walls.

Genes annotated directly (15):
- Cd163 (CD163 molecule): exacerbates, ISO PMID:27094919
- Csf3 (colony stimulating factor 3): ISO PMID:23087180
- Ctla4 (cytotoxic T-lymphocyte-associated protein 4): susceptibility, ISO PMID:19815671
- F3 (coagulation factor III, tissue factor): ISO PMID:23873874
- Fas (Fas cell surface death receptor): ISO PMID:12148596
- Itgam (integrin subunit alpha M): ISO PMID:18846416
- Ltf (lactotransferrin): ISO PMID:23201854
- Mmp2 (matrix metallopeptidase 2): ISO PMID:17898039
- Mmp9 (matrix metallopeptidase 9): ISO PMID:17898039
- Mpo (myeloperoxidase): disease progression, ISO PMID:23085883
- Ptpn22 (protein tyrosine phosphatase, non-receptor type 22): susceptibility, ISO PMID:22880107
- Tlr2 (toll-like receptor 2): ISO PMID:21190299
- Tnf (tumor necrosis factor): severity, ISO PMID:19690440
- Tnfrsf1a (TNF receptor superfamily member 1A): severity, ISO PMID:19690440
- Tnfrsf1b (TNF receptor superfamily member 1B): severity, ISO PMID:19690440

Further genes annotated to more specific terms (17):
Il5, Stat3, Gfra1, Igf1, Ccr3, Prtn3, Il10, Ccr5, Cx3cl1, Cd36, Cd40lg, Vtn, Ccl26, Cx3cr1, Gdnf, Fcar, Thbd

Identifier: DOID:9003819
Synonyms: ANCA-Associated Vasculitide; ANCA Associated Vasculitides; ANCA Associated Vasculitis; anti-neutrophil antibody associated vasculitis; Pauci-Immune Vasculitides; Pauci Immune Vasculitis
Parent terms: is a autoimmune disease; is a Systemic Vasculitis
Child terms with annotated genes: granulomatosis with polyangiitis (11); Churg-Strauss syndrome (6); Microscopic Polyangiitis (2)
